PKG1
Homo sapiens, Harmonizome dataset Kinase Library Serine Threonine Kinome Atlas

protein kinase, cGMP-dependent, type I. Mammals have three different isoforms of cyclic GMP-dependent protein kinase (Ialpha, Ibeta, and II). These PRKG isoforms act as key mediators of the nitric oxide/cGMP signaling pathway and are important components of many signal transduction processes in diverse cell types. This PRKG1 gene on human chromosome 10 encodes the soluble Ialpha and Ibeta isoforms of PRKG by alternative transcript splicing. A separate gene on human chromosome 4, PRKG2, encodes the membrane-bound PRKG isoform II. The PRKG1 proteins play a central role in regulating cardiovascular and neuronal functions in addition to relaxing smooth muscle tone, preventing platelet aggregation, and modulating cell growth. This gene is most strongly expressed in all types of smooth muscle, platelets, cerebellar Purkinje cells, hippocampal neurons, and the lateral amygdala. Isoforms Ialpha and Ibeta have identical cGMP-binding and catalytic domains but differ in their leucine/isoleucine zipper and autoinhibitory sequences and therefore differ in their dimerization substrates and kinase enzyme activity. [provided by RefSeq, Sep 2011] (NCBI Entrez Gene Database, 5592)

Set type: kinase
Association: substrate-kinase associations from high-thorughput phosphoproteomics data
Measurement: protein phosphorylation by PSPA

Genes (100):
RASSF1 ACIN1 DENND5B OSBPL5 EP400 ZBTB44 PPP1R10 CASP9 TTC39B PKP3 TP53RK ARHGAP11A SCAF1 MYD88 CDK18 CDK13 UBE2O KIF23 MKI67 RPL34 TRA2A TRA2B PDE3A PDE3B TOR4A
SACK1E IRAG1 CCDC120 ORC1 PBRM1 LTF PELI1 RPS6 ZMYM4 JADE2 CTDSPL2 CFTR DMXL1 DEPDC5 WDR81 ZC3H11A SOX9 SRSF2 RNF157 ATR RBM34 ASPHD1 STAR GAS7 PRRC2C
FHOD3 ANKRD33B PRKD1 PRKD2 PRKD3 SUPT16H HBP1 GRK7 GPR15 LRPAP1 ATOSB LIMCH1 KCNN2 IL1A PIMREG SBSPON CEP128 CARMIL2 AGAP2 SRSF12 CDCA2 ZNF337 NFATC4 CHERP SRRM2
KCNK9 SETD1A EI24 SLX9 RASGRF1 RASGRF2 POLR1E MAP3K2 SETD2 DGKZ ATP1A1 PPP1R12C CDC25A CDC25B KCNK3 LLGL2 MORC2 RNF19A RAP1GAP2 KANK1 SH2D3C SF1 RHBDF2 KCNJ16 DENND6A
